# ALPHA-NAPHTHOFLAVONE

Organism: Homo sapiens
Source: DGIdb

Targets (7):
- CYP1B1 (cytochrome P450 family 1 subfamily B member 1): DTC
- CYP3A4 (cytochrome P450 family 3 subfamily A member 4): DTC
- TSHR (thyroid stimulating hormone receptor): DTC
- CYP2C19 (cytochrome P450 family 2 subfamily C member 19): DTC
- TP53 (tumor protein p53): DTC
- HSD17B10 (hydroxysteroid 17-beta dehydrogenase 10): DTC
- MAPK1 (mitogen-activated protein kinase 1): DTC
